PRKCZ (Homo sapiens): relations recorded in MSigDB transcription factor motif sets

PRKCZ has its expression controlled by LMO2; PCBP1; SMAD4; TCF3; ZEB1.